PHENOTHIAZINE
Homo sapiens, DGIdb

Targets (16):
- BCHE (butyrylcholinesterase): NCI
- ABCB1 (ATP binding cassette subfamily B member 1): NCI
- PPARG (peroxisome proliferator activated receptor gamma): DTC
- S100B (S100 calcium binding protein B): NCI
- BAZ2B (bromodomain adjacent to zinc finger domain 2B): DTC
- MAPT (microtubule associated protein tau): DTC
- ALOX15B (arachidonate 15-lipoxygenase type B): DTC
- ALOX12 (arachidonate 12-lipoxygenase, 12S type): DTC
- EHMT2 (euchromatic histone lysine methyltransferase 2): DTC
- ALOX15 (arachidonate 15-lipoxygenase): DTC
- NFE2L2 (NFE2 like bZIP transcription factor 2): DTC
- PRL (prolactin): NCI
- RACGAP1 (Rac GTPase activating protein 1): DTC
- GAA (alpha glucosidase): DTC
- NOX1 (NADPH oxidase 1): DTC
- TSHB (thyroid stimulating hormone subunit beta): NCI
